Organism: Homo sapiens
Source: Rat Genome Database disease ontology annotations
Evidence codes: EXP inferred from experiment; IAGP association of genotype and phenotype

Genes annotated directly (1):
- PAX4 (paired box 4): EXP from CTD; IAGP from ClinVar; IAGP from ClinVar PMID:17426099; 3 more | susceptibility, IAGP from OMIM

Disease: maturity-onset diabetes of the young type 9
A maturity-onset diabetes of the young that has material basis in heterozygous mutation in the PAX4 gene on chromosome 7q32.1.
Identifier: DOID:0111107
Synonyms: MODY9
Parent terms: is a maturity-onset diabetes of the young
